Pilocarpine hydrochloride
Homo sapiens, DSigDB

Evidence: ChEMBL activity

Targets (1):
- KDM4E (lysine demethylase 4E): Potency 25118.9 nM
